# MP:0005312 pericardial effusion

Organism: Mus musculus
Source: Enrichr library MGI Mammalian Phenotype 2017
Set type: genes associated with a phenotype

Genes (63):
Acvrl1, Adm, Akap13, Arid1a, Cxadr, Cyp51, Daam1, Dll4, Ece1, Elp1, Eng, Ep300, Erg, Fhod3, Foxo1, Glmn, Glrx3, Hand2, Hdac7, Hif1a, Hopx, Hsd17b7, Itgb1, Kcnh2, Kif3a,
Kmt2b, Lpar4, Mb, Med1, Mgrn1, Mks1, Myo18b, Myocd, Ncoa6, Nf1, Nfatc1, Nkx2-5, Notch2, Nsdhl, Parva, Piezo1, Pip5k1c, Pkd2, Ptpn11, Qki, Ramp2, Rtel1, Rttn, Senp2, Setd2,
Sos1, Tbx5, Tdg, Tfpi, Tfrc, Tgfbr1, Tmem100, Tmod1, Tnnt2, Tsc1, Ttn, Ube4b, Ubr5
